Gene set: Dyskeratosis congenita autosomal dominant
Species: Homo sapiens
Database: Enrichr library Rare Diseases AutoRIF ARCHS4 Predictions
Set type: genes associated with a disease
Resource: https://amp.pharm.mssm.edu/geneshot/

Genes (200):
AATF, ABCC1, ADRM1, AHCY, AK2, ALDOA, ALYREF, ANXA11, APH1A, APOBEC3B, ARPC4, ATAD3A, ATIC, AUP1, BAK1, BAX, BCAP31, BLVRB, BRMS1, C1QBP, CCDC86, CCT3, CCT5, CCT7, CDC20,
CDC37, CLIC1, CMTR1, COASY, CYC1, DCAF15, DDX21, DDX39A, DDX54, DHX16, DHX37, DIAPH1, DNM2, DPP9, E2F1, EIF3B, EIF3D, EIF3G, EIF3I, EIF4A1, EIF4G1, EIF4H, EIF5A, EIF6, ELF4,
ELL, EMP3, ENO1, ESYT1, ETF1, FASTKD4, FEN1, FKBP1A, FLII, FPGS, GATAD2A, GCN1, GET3, GRK6, GRWD1, GSTO1, GTPBP4, HDAC1, HDGF, HNRNPF, HNRNPL, IFRD2, IMPDH2, INCENP, INTS5,
IRAK1, ISY1-RAB43, KARS1, KCNN4, KIFC1, KLF16, LRRC59, MAF1, MCM2, MCM3, MCM4, MCM5, MCM7, MDH2, MOGS, MPP1, MRPL12, MRPL28, MRPL37, MTHFD2, MYBBP1A, MYBL2, NCAPD2, NCAPG2, NFKB2,
NME2, NOC2L, NOP14, NOP2, NOP9, NSUN2, NUP153, NUP188, NUP210, NUP98, OAZ1, PA2G4, PES1, PGD, PHB1, PHB2, PHF19, PI4K2B, PIM1, PKM, PKN3, PLP2, POLD1, PPAN, PPIA,
PPIB, PPIF, PPP1CA, PPP4C, PPP6R1, PRELID1, PRMT1, PRPF19, PSME3, PTBP1, PTPN1, RAB1B, RAB35, RAD23A, RAVER1, RCC1, REEP4, RHOA, RHOG, RPL12, RPL29, RPL8, RPN1, S100A11, SART1,
SEC24C, SF3B4, SHMT2, SLC1A5, SLC25A6, SLC38A5, SLC43A3, SMARCD2, SMG5, SMPD4, SND1, SNRPA, SNRPB, SRPRA, SRRT, SSRP1, STAT5A, STIP1, STXBP2, SZRD1, TAGLN2, TALDO1, TATDN2, TCF19, TFDP1,
TICAM1, TK1, TKT, TMED9, TNIP1, TPD52L2, TPM3, TRAP1, TRAPPC10, TRIM25, TRIP10, TRMT1, TUFM, U2AF2, UBAP2L, UNC13D, UPF1, UROD, VARS1, WDR1, WDR4, XAB2, XRCC6, YARS1, ZDHHC5
